Transcription factor: ZNF124 (zinc finger protein 124)
Species: Homo sapiens
Database: DoRothEA, low-confidence levels D and E
Confidence scale: A (highest, curated) to E (lowest, predicted from motifs or co-expression)

Confidence E, positive mode of regulation (231):
SERINC5, ZNF101, MAP3K13, GATC, BID, LTO1, TYW5, NLRC5, CYRIB, PHTF1, FLVCR1, TIMELESS, DHX33, SLC15A3, RCC2, RPIA, MOGS, CCDC200, ZNF195, SIRPA, SFXN5, ZNF300, NFKBIE, NCLN, ZNF215,
NUB1, PASK, PPIP5K1, COG7, PSMB8, IL10RB, MYO19, DTX2, HDAC7, IRAK4, STK38, ZNF587, C15orf40, ARHGEF1, DGKQ, FARP2, RNPEP, ZNF207, TRIM14, SLC35B3, GORAB, LBHD1, SCLY, SETD4, STX18,
WDR75, TMEM39A, TYK2, ARHGAP27, TRIM25, CASP8, CSK, ZNF783, PSME3IP1, SP140L, TRIM27, NADSYN1, CMTM7, SNX20, DAPK2, NGLY1, SMG7, PTPN2, TTC13, CENPV, SH2B3, GBGT1, SLC38A9, VAV2, IRF9,
CAPZA1, RUBCNL, ALPK1, MARCHF1, ZNF814, EP400P1, GSTK1, ZFYVE27, UNC93B1, ZNF789, PSME2, RNF213, EED, RAP2B, METTL2B, MYO1F, ALG6, SNX14, SEMA4D, CHFR, LARP4B, CCDC18, PLCH1, FSAF1, SFT2D1,
MAPKAPK5, ARFIP1, SP110, SHFL, PDCD6, PSMB10, AGRN, PISD, TCF3, UBA3, NFATC2IP, ZDHHC13, ATAT1, RNF44, ERLIN1, RHPN1, TMEM170A, SAMD9, OFD1, PLPP5, ARHGAP4, MGAT4A, TMEM138, TEN1-CDK3, ODF2L,
JAK3, CTNS, PRPF38A, SLC71A2, SH3BP2, ATR, BCL2L15, MAML1, TBC1D30, CASP10, NAA40, CNPY2, LAT2, EZH2, SULT1A3, NUMB, UBE2G2, GRAMD4, NMI, MDM4, SLC12A9, GPR65, WDR11, VILL, PML,
FBXO22, ORC6, GPC2, SNAPC4, IRF3, HNRNPD, NCBP3, ZNF26, ETNK1, PHF11, HELLS, ZNF675, ATP13A1, NT5C3A, CASP1, CHD1L, ACSL5, PHYKPL, NFE2L3, SLC49A3, LIMD2, TAPBP, CERS5, LRRK1, POLR2H,
PTPN18, ZNF850, SIRT7, ZNF440, ZNF169, HAUS6, TATDN2, VRK3, HMGXB3, BAX, NECAP2, TSEN54, ADPGK, INTS9, MINK1, RIPK3, RAD51D, TTLL4, SLC8B1, PPHLN1, SRPK1, SLC75A1, NUP42, TMC6, MRPL42,
LRRC69, ASGR1, PLEKHS1, TOP3A, SLC30A7, CCDC88B, DDX60L, FKBP15, MICB, ZFYVE28, STIM2, PSD4, SNX5, DENND2D, SMARCD1, CRLF3, LIMK2, IKBKB, HELB, HSPBAP1, ZDHHC23, MSL3, PARP14, ZNF700, CYBC1,
PHKG2, IQCB1, CXorf38, ZDHHC24, KLHDC4, PARP12
